Organism: Rattus norvegicus
Source: Alliance of Genome Resources disease annotations
Evidence codes: IEA electronic annotation

Associated genes (1):
- Bbs9: implicated via orthology, IEA based on BBS9 (Hsa)

Disease: Bardet-Biedl syndrome 9
A Bardet-Biedl syndrome that has material basis in homozygosity or compound heterozygosity for mutations in the PTHB1 gene on chromosome 7p14.
Identifier: DOID:0110131
Synonyms: BBS9; BBS9-related ciliopathy; BBS9-related condition
Parent terms: is a Bardet-Biedl syndrome
